# branching involved in mammary gland duct morphogenesis

Organism: Homo sapiens
Source: Gene Ontology annotations
Aspect: biological process
Evidence codes: IEA electronic annotation; ISS sequence or structural similarity

The process in which the branching structure of the mammary gland duct is generated and organized. The mammary gland is a large compound sebaceous gland that in female mammals is modified to secrete milk.

Genes annotated directly (1):
- EPHA2 (EPH receptor A2): involved in, ISS; IEA

Identifier: GO:0060444
Synonyms: mammary gland branching morphogenesis
Parent terms: is a branching morphogenesis of an epithelial tube; part of mammary gland duct morphogenesis
